intracellular manganese ion homeostasis
Dictyostelium discoideum, Gene Ontology annotations

A homeostatic process involved in the maintenance of a steady state level of manganese ions within a cell.

Identifier: GO:0030026
Synonyms: cellular manganese ion homeostasis
Parent terms: is a intracellular monoatomic cation homeostasis; is a manganese ion homeostasis
Aspect: biological process
Evidence codes: IBA biological aspect of ancestor; IEA electronic annotation

Genes annotated directly (5):
- DDB_G0275815 (natural resistance-associated macrophage protein): involved in, IBA
- nramp1 (natural resistance-associated macrophage protein): involved in, IBA
- DDB_G0289707 (DUF125 family protein): involved in, IEA
- DDB_G0289715 (hypothetical protein): involved in, IEA
- DDB_G0277181 (hypothetical protein): involved in, IEA
